Actb (actin, beta)
Mus musculus, ChIP-Atlas target genes

Method: ChIP-seq peaks within 1 kb of the transcription start site, averaged over public experiments; at most 1,000 genes are listed

Genes ranked by mean peak score (3):
Oasl1 Asmt Ikbkg
